Defective HLCS causes multiple carboxylase deficiency
Homo sapiens, Harmonizome dataset Reactome Pathways 2024

Link: https://reactome.org/PathwayBrowser/#/R-HSA-3371599
Set type: pathway
Association: protein-pathway associations from curated pathways
Measurement: association by literature curation

Genes (7):
- MCCC2 (methylcrotonyl-CoA carboxylase subunit 2)
- ACACA (acetyl-CoA carboxylase alpha)
- PCCB (propionyl-CoA carboxylase subunit beta)
- PC (pyruvate carboxylase)
- PCCA (propionyl-CoA carboxylase subunit alpha)
- HLCS (holocarboxylase synthetase)
- MCCC1 (methylcrotonyl-CoA carboxylase subunit 1)
